Compound: Phenethyl isothiocyanate
Species: Homo sapiens
Database: DSigDB
Evidence: ChEMBL activity

Targets (3):
- TP53 (tumor protein p53)
- MAPK1 (mitogen-activated protein kinase 1)
- MAPK3 (mitogen-activated protein kinase 3)
